Compound: tranylcypromine
Species: Homo sapiens
Database: DSigDB
Evidence: approved drug, ChEMBL activity

Targets (2):
- KDM1A (lysine demethylase 1A)
- CYP1A2 (cytochrome P450 family 1 subfamily A member 2): AC50 15848.9 nM
